GO Biological Process Annotations 2023
Organism: Homo sapiens
Source: Harmonizome
curated annotations of genes with biological processes

cellular response to cisplatin: DDX11, TIMELESS
  Any process that results in a change in state or activity of a cell (in terms of movement, secretion, enzyme production, gene expression, etc.) as a result of a cisplatin stimulus. (Gene Ontology, GO_0072719)
regulation of gastrin-induced gastric acid secretion: FLNB
vocal learning: CNTNAP2, HTT, NRXN1, NRXN2, SHANK3, STRA6
  A behavioral process whose outcome is a relatively long-lasting behavioral change whereby an organism modifies innate vocalizations to imitate sounds produced by others. (Gene Ontology, GO_0042297)
regulation of hematopoietic stem cell migration: CCR2, PTPRC
  Any process that modulates the frequency, rate or extent of hematopoietic stem cell migration. (Gene Ontology, GO_2000471)
basophil differentiation: GATA1, TAL1
  The process in which a relatively unspecialized myeloid precursor cell acquires specialized features of a basophil cell. (Gene Ontology, GO_0030221)
interleukin-34-mediated signaling pathway: IL34
positive regulation of N-terminal peptidyl-lysine acetylation: SOX4
  Any process that activates or increases the frequency, rate or extent of N-terminal peptidyl-lysine acetylation. (Gene Ontology, GO_2000761)
cell projection morphogenesis: ANO1, CSPG5, MDK, PACSIN2
  The process in which the anatomical structures of a cell projection are generated and organized. (Gene Ontology, GO_0048858)
eye pigment metabolic process: GPR143, TYR
  The chemical reactions and pathways involving eye pigments, any general or particular coloring matter in living organisms, found or utilized in the eye. (Gene Ontology, GO_0042441)
deoxyadenosine metabolic process: PNP
  The chemical reactions and pathways involving deoxyadenosine, 2-deoxyribosyladenine, one of the four major nucleosides of DNA. (Gene Ontology, GO_0046090)
negative regulation of pentose-phosphate shunt: TP53
L-alanine metabolic process: AGXT, GPT2
  The chemical reactions and pathways involving L-alanine, the L-enantiomer of 2-aminopropanoic acid, i.e. (2S)-2-aminopropanoic acid. (Gene Ontology, GO_0042851)
indole-containing compound biosynthetic process: AANAT, ASMT, DDC, TPH1
  The chemical reactions and pathways resulting in the formation of compounds that contain an indole (2,3-benzopyrrole) skeleton. (Gene Ontology, GO_0042435)
cardiac ventricle formation: HAND1, MEF2C, MESP1, TBX5
  The developmental process pertaining to the initial formation of a cardiac ventricle from unspecified parts. A cardiac ventricle receives blood from a cardiac atrium and pumps it out of the heart. (Gene Ontology, GO_0003211)
negative regulation of meiotic cell cycle: DMRT1, DUSP1, FBXO43, FBXO5, NANOS2, NPPC
  Any process that stops, prevents or reduces the rate or extent of progression through the meiotic cell cycle. (Gene Ontology, GO_0051447)
positive regulation of metalloendopeptidase activity: MBL2, STAT3
regulation of pentose-phosphate shunt: MLST8, MTOR, PGAM1, RPTOR, TIGAR, TP53
  Any process that modulates the frequency, rate or extent of the pentose-phosphate shunt, the process in which glucose is oxidized, coupled to NADPH synthesis. (Gene Ontology, GO_0043456)
proline biosynthetic process: ALDH18A1, NOXRED1, PYCR1, PYCR2, PYCR3
  The chemical reactions and pathways resulting in the formation of proline (pyrrolidine-2-carboxylic acid), a chiral, cyclic, nonessential alpha-amino acid found in peptide linkage in proteins. (Gene Ontology, GO_0006561)
telomerase RNA localization to Cajal body: WRAP53
regulation of peptidyl-serine dephosphorylation: PPP1R15A, PPP1R16B, YWHAE
  Any process that modulates the frequency, rate or extent of peptidyl-serine dephosphorylation. (Gene Ontology, GO_1902308)
positive regulation of neuromuscular junction development: AGRN, DCTN1, SLC18A3
regulation of glutamate-cysteine ligase activity: GCLM
  Any process that modulates the activity of glutamate-cysteine ligase. (Gene Ontology, GO_0035227)
regulation of myofibroblast differentiation: PDCD4, RB1, TSKU
CUT metabolic process: DIS3, EXOSC10, EXOSC2, EXOSC3
  The chemical reactions and pathways involving cryptic unstable transcripts (CUTs), which are transcribed from intergenic regions. Many intergenic regions are heavily transcribed, but the transcripts are rarely detected due to rapid degradation by the nuclear exosome. (Gene Ontology, GO_0071043)
vestibulocochlear nerve morphogenesis: DCANP1, NEUROG1, PAX2, TIFAB
sulfur oxidation: MICAL1, MICAL2
  The chemical reactions and pathways resulting the addition of oxygen to elemental sulfur. (Gene Ontology, GO_0019417)
benzene metabolic process: CYP2E1
positive regulation of dendritic spine maintenance: APOE, INS, NEDD9
  Any process that activates or increases the frequency, rate or extent of dendritic spine maintenance. (Gene Ontology, GO_1902952)
club cell differentiation: NFIB
  The process in which a relatively unspecialized cell acquires specialized features of a Clara cell. A Clara cell is an unciliated epithelial cell found in the respiratory and terminal bronchioles. (Gene Ontology, GO_0060486)
positive regulation of superoxide dismutase activity: PARK7, SIRT3, TNF
  Any process that activates or increases the frequency, rate or extent of superoxide dismutase activity. (Gene Ontology, GO_1901671)
